# intellectual developmental disorder with autistic features and language delay, with or without seizures

Organism: Mus musculus
Source: Alliance of Genome Resources disease annotations
Evidence codes: IEA electronic annotation

An autosomal dominant intellectual developmental disorder that is characterized by global developmental delay, variable intellectual disability, impaired speech development, and behavioral abnormalities, most commonly on the autism spectrum and that has material basis in heterozygous mutation in the TANC2 gene on chromosome 17q23.

Associated genes (2):
- Tanc1 (tetratricopeptide repeat, ankyrin repeat and coiled-coil containing 1): implicated via orthology, IEA based on rols (Dme)
- Tanc2 (tetratricopeptide repeat, ankyrin repeat and coiled-coil containing 2): implicated via orthology, IEA based on TANC2 (Hsa), rols (Dme)

Identifier: DOID:0081430
Synonyms: IDDALDS; TANC2-RELATED CONDITION
Parent terms: is a autism spectrum disorder; is a autosomal dominant intellectual developmental disorder; is a epilepsy; is a Language Development Disorders
